Organism: Drosophila melanogaster
Source: Alliance of Genome Resources disease annotations
Evidence codes: IEA electronic annotation

Associated genes (2):
- Col4a1 (Collagen type IV alpha 1): implicated via orthology, IEA based on COL4A1 (Hsa), col4a1 (Dre)
- vkg (viking): implicated via orthology, IEA based on COL4A1 (Hsa)

Disease: brain small vessel disease 1
A brain small vessel disease that is characterized by fragile small blood vessels in the brain, leukoencephalopathy, increased risk of stroke, seizure and migraine and in some cases Axenfeld-Riegar anomaly that has material basis in autosomal dominant inheritance of heterozygous mutation in the collagen type IV alpha 1 chain gene (COL4A1) on chromosome 13q34.
Identifier: DOID:0090125
Synonyms: autosomal dominant retinal arteriolar tortuosity, infantile hemiparesis, and leukencephalopathy; brain small vessel disease 1 with or without ocular anomalies; brain small vessel disease with Axenfeld-Riegar anomaly; brain small vessel disease with Axenfeld-Rieger anomaly; brain small vessel disease with hemorrhage; brain small vessel disease with or without ocular anomalies
Parent terms: is a autosomal dominant disease; is a brain small vessel disease; is a Retinal Hemorrhage; is a Leukoencephalopathies
